monooxygenase activity
Candida parapsilosis CDC317, Gene Ontology annotations

Catalysis of the incorporation of one atom of molecular oxygen (O2) into the substrate and the reduction of the other atom of O2 to water.

Identifier: GO:0004497
Parent terms: is a oxidoreductase activity
Child terms with annotated genes: 3-demethoxyubiquinol 3-hydroxylase activity (1); oxidoreductase activity, acting on single donors with incorporation of molecular oxygen, incorporation of one atom of oxygen (internal monooxygenases or internal mixed function oxidases) (1); oxidoreductase activity, acting on paired donors, with incorporation or reduction of molecular oxygen, NAD(P)H as one donor, and incorporation of one atom of oxygen (11); oxidoreductase activity, acting on paired donors, with incorporation or reduction of molecular oxygen, reduced flavin or flavoprotein as one donor, and incorporation of one atom of oxygen (9); inositol oxygenase activity (1)
Aspect: molecular function
Evidence codes: IEA electronic annotation

Genes annotated directly: enables, IEA (17):
ALK6, CPAR2_203780, CPAR2_204210, CPAR2_204220, CPAR2_206990, CPAR2_302340, CPAR2_302950, CPAR2_303330, CPAR2_407210, CPAR2_500140, CPAR2_503950, CPAR2_600870, CPAR2_800510, CPAR2_800520, DIT2, ERG11, ERG5

Further genes annotated to more specific terms (13):
COQ6, CPAR2_103140, CPAR2_103150, CPAR2_104940, CPAR2_207090, CPAR2_207100, CPAR2_207110, CPAR2_207130, CPAR2_502150, CPAR2_703310, CPAR2_807180, MNX1, MNX2
